Transcription factor: POU4F2 (POU class 4 homeobox 2)
Species: Homo sapiens
Database: ChEA3 tissue library, pancreas
Content: genes co-expressed with the factor in samples of this tissue

Co-expressed genes (300):
FKBP4P6, RP5-837M10.1, RP11-203L2.3, RP11-47G4.1, RP11-293D9.2, ZNF735, PIGPP2, SLC25A6P3, RP11-1082L8.1, RP11-58H15.3, RP11-10F11.2, CTB-88F18.2, RP11-162I7.2, GPATCH11P1, SPHAR, RP11-32B5.2, RP11-791G16.4, SLC25A15P2, RP11-101E19.8, RP5-1053E7.3, RPL23AP78, ZNF725P, RP11-341D18.6, ZNF736P5Y, RP11-182N22.7,
CTD-2119L1.1, CTB-50E14.5, RP11-57B24.2, CHCHD3P3, PIGPP3, ZNF736P6Y, RP11-760D2.4, IL2, PTTG1P1, ZFRP1, RP11-361A23.2, NIFKP2, FCF1P5, AC013429.4, RP11-665C16.1, FAM8A3P, KLHL2P1, RPL21P129, CLIC1P1, ADH5P2, FAM220BP, RP11-88E18.1, RP3-472M2.2, RPL21P47, RP11-225N10.3,
OR10AE1P, RP11-317B3.2, RPL21P75, RP1-102G20.4, RPL21P109, YBX1P3, ST13P15, RP1-319M7.2, RNASE8, ELK2BP, RP11-953B20.2, CTB-1I21.2, RP11-813P10.2, UBE2CP1, RPL23AP50, RP11-557F20.2, METTL15P3, RP4-607J2.1, CNOT7P2, ZNF679, RP11-569A2.2, RAP1AP, RP1-101G11.2, CTC-250P20.1, HIGD1AP14,
BEND3P2, CTD-2015H6.2, RP11-58A17.2, RP11-81H14.3, RP11-214J9.1, GAPDHP76, CTD-2272G21.2, RP11-175B9.3, RP11-372K20.1, SMARCE1P2, ST13P16, AL356289.1, RPS26P3, RP13-346H10.2, TPT1P14, CTD-2122P11.1, ST13P21, RP11-204C16.4, XXBAC-B562F10.12, MAPK6P2, MAGOH2P, POM121L14P, RP11-274J15.2, AC002519.6, NPM1P32,
PDLIM1P1, ATP5PBP1, AC027612.1, PRELID3BP10, RP4-792G4.3, RP11-454P7.1, HNRNPA1P7, HNRNPA1P66, RP11-959F10.5, RP11-136C24.1, RPS4XP18, VDAC2P1, RP11-629O4.1, RP11-536C10.12, BTBD10P1, RP11-73M18.11, IPO7P1, RP11-56H16.1, RP11-365D23.4, HNRNPA1P57, ZNF479, GDI2P1, CTD-3018O17.6, RP1-281H8.3, ZNF728,
CTD-2571L23.9, BTBD10P2, YWHAZP7, RPL23AP18, CTD-2116N17.1, HERC2P10, RAP1BP3, CDC42P2, ENPP7P12, RP3-355L5.3, RP11-11C20.1, BNIP3P25, RP5-933K21.2, RP3-509I19.1, RPL21P106, TMED11P, GGTLC2, LARP1P1, GLULP4, RP11-760D2.13, RP11-325E14.2, PRDM5, MSTN, SLC2A3P4, RPL21P110,
RPL23AP73, RP11-19G24.1, KRASP1, ADH5P3, AC010412.1, AC022405.1, PCDHGC5, CTAGE15, ST13P13, TLK1P1, ADAM7, CDC42P5, RP11-177C12.4, RP3-399J4.1, RPL7P45, RBMXP1, KRT8P28, RPL21P66, RP11-444J21.2, RPS27AP2, HCRTR1, ADH5P4, EEF1A1P5, RP11-112N19.1, CROCCP5,
PDXDC2P, RPL21P103, MTND2P32, HNRNPCP10, NPM1P10, RPL21P136, RP11-117N2.2, RP11-423F24.3, RPS6P22, GRAMD4P7, RP11-430C7.2, RPL21P71, VPS26AP1, KRT8P25, RPL23AP95, TFAMP1, HSPD1P8, RPL23AP52, NPM1P27, TOMM20P1, RP11-73B8.1, FTH1P20, ST13P19, HS6ST1P1, ADGRE4P,
RP11-536C10.1, ST13P20, RP11-641A6.5, RP5-1021I20.4, CHCHD3P1, PDE7B, RGPD4, AC002069.6, CTAGE14P, RP11-355K23B.1, RPL23AP31, EEF1A1P29, RP11-340I6.6, RP11-62E14.2, RPL7P58, SPATA2P1, RP3-347M6.2, RPL29P22, RP11-420A21.1, AC006445.7, SF3A3P1, AC091492.2, RP11-9D8.1, ST13P10, ACTG1P18,
RP4-814D15.1, RPL21P134, RPL35P9, NFYAP1, CTD-2244C20.1, TNPO1P3, RP11-760D2.7, CYP4F60P, MTCYBP14, CYCSP23, AC013474.4, SINHCAFP1, BCLAF1P2, RPL23AP38, PHF2P2, ACSM6, RP11-566K19.8, RP11-69M1.3, PALM2AKAP2, RP11-262D11.2, RPL29P33, RP11-1042B17.1, RP11-432B6.3, THAP12P9, RPL7P25,
ATP5F1CP1, PABPC1P2, RPL21P126, TTC23L, RP11-129H15.4, HNRNPA1P71, AC007318.5, CTD-2313J17.3, RP3-522P13.1, AC073610.5, RP4-604A21.1, RPL7P50, RPS26P47, YWHAEP5, ZNF91, RP11-539G18.1, RP11-254A17.1, RPL7P16, HNRNPCL1, STPG2, CTD-2285G11.1, SAMD7, RPL21P133, TRDMT1, MORF4L1P5,
HNRNPA1P43, RP11-136C24.3, RPL21P43, H2BP1, RPL21P33, RP11-173A6.2, RPL21P42, AC092835.2, RPL5P26, CDC42P6, TTLL2, CLDN20, MTND1P32, CCDC172, HNRNPKP2, RPS7P15, TOMM20P4, HNRNPA1P69, ZNF638, GABRA6, RP11-30L15.4, EIF2S3B, RP11-23F23.3, C10orf105, ZNF43
